# positive regulation of systemic arterial blood pressure

Organism: Danio rerio
Source: Gene Ontology annotations
Aspect: biological process
Evidence codes: IBA biological aspect of ancestor; ISS sequence or structural similarity

The process that increases the force with which blood travels through the systemic arterial circulatory system.

Genes annotated directly (2):
- spx (spexin hormone): involved in, ISS
- ace (angiotensin I converting enzyme (peptidyl-dipeptidase A) 1): involved in, IBA

Identifier: GO:0003084
Parent terms: is a positive regulation of blood pressure; part of regulation of systemic arterial blood pressure
